Organism: Homo sapiens
Source: Harmonizome dataset HMDB Metabolites of Enzymes
Set type: metabolite
Association: protein-metabolite associations by manual literature curation
Measurement: association by literature curation

Genes (60):
- A4GALT (alpha 1,4-galactosyltransferase (P1PK blood group))
- ABCA7 (ATP binding cassette subfamily A member 7)
- ACER1 (alkaline ceramidase 1)
- ACER2 (alkaline ceramidase 2)
- ASAH1 (N-acylsphingosine amidohydrolase 1)
- ASAH2 (N-acylsphingosine amidohydrolase 2)
- ASAH2B (N-acylsphingosine amidohydrolase 2B)
- B3GALT5 (beta-1,3-galactosyltransferase 5)
- B3GNT5 (UDP-GlcNAc:betaGal beta-1,3-N-acetylglucosaminyltransferase 5)
- B4GALT6 (beta-1,4-galactosyltransferase 6)
- CD1A (CD1a molecule)
- CD1B (CD1b molecule)
- CD1C (CD1c molecule)
- CD1D (CD1d molecule)
- CD1E (CD1e molecule)
- CERS1 (ceramide synthase 1)
- CERS5 (ceramide synthase 5)
- CERT1 (ceramide transporter 1)
- CPTP (ceramide-1-phosphate transfer protein)
- ENPP7 (ectonucleotide pyrophosphatase/phosphodiesterase 7)
- GAL3ST1 (galactose-3-O-sulfotransferase 1)
- GALC (galactosylceramidase)
- GBA1 (glucosylceramidase beta 1)
- GBA2 (glucosylceramidase beta 2)
- GBGT1 (globoside alpha-1,3-N-acetylgalactosaminyltransferase 1 (FORS blood group))
- GLTP (glycolipid transfer protein)
- GLTPD2 (glycolipid transfer protein domain containing 2)
- GM2A (ganglioside GM2 activator)
- GPAA1 (glycosylphosphatidylinositol anchor attachment 1)
- KLRB1 (killer cell lectin like receptor B1)
- LBP (lipopolysaccharide binding protein)
- NPC2 (NPC intracellular cholesterol transporter 2)
- PIGA (phosphatidylinositol glycan anchor biosynthesis class A)
- PIGB (phosphatidylinositol glycan anchor biosynthesis class B)
- PIGC (phosphatidylinositol glycan anchor biosynthesis class C)
- PIGF (phosphatidylinositol glycan anchor biosynthesis class F)
- PIGG (phosphatidylinositol glycan anchor biosynthesis class G (EMM blood group))
- PIGH (phosphatidylinositol glycan anchor biosynthesis class H)
- PIGK (phosphatidylinositol glycan anchor biosynthesis class K)
- PIGL (phosphatidylinositol glycan anchor biosynthesis class L)
- PIGM (phosphatidylinositol glycan anchor biosynthesis class M)
- PIGN (phosphatidylinositol glycan anchor biosynthesis class N)
- PIGO (phosphatidylinositol glycan anchor biosynthesis class O)
- PIGP (phosphatidylinositol glycan anchor biosynthesis class P)
- PIGQ (phosphatidylinositol glycan anchor biosynthesis class Q)
- PIGS (phosphatidylinositol glycan anchor biosynthesis class S)
- PIGT (phosphatidylinositol glycan anchor biosynthesis class T)
- PIGU (phosphatidylinositol glycan anchor biosynthesis class U)
- PIGV (phosphatidylinositol glycan anchor biosynthesis class V)
- PIGW (phosphatidylinositol glycan anchor biosynthesis class W)
- PIGX (phosphatidylinositol glycan anchor biosynthesis class X)
- PIGY (phosphatidylinositol glycan anchor biosynthesis class Y)
- PIGZ (phosphatidylinositol glycan anchor biosynthesis class Z (Gwada blood group))
- PLEKHA8 (pleckstrin homology domain containing A8)
- PLEKHA8P1 (pleckstrin homology domain containing A8 pseudogene 1)
- SMPD1 (sphingomyelin phosphodiesterase 1)
- SMPD2 (sphingomyelin phosphodiesterase 2)
- SMPD3 (sphingomyelin phosphodiesterase 3)
- SMPD4 (sphingomyelin phosphodiesterase 4)
- UGCG (UDP-glucose ceramide glucosyltransferase)

Set: 3-O-Sulfogalactosylceramide (d18:1/12:0)
Link: http://www.hmdb.ca/metabolites/HMDB12311
